Organism: Rattus norvegicus
Source: Rat Genome Database disease ontology annotations
Evidence codes: IAGP association of genotype and phenotype; IDA direct assay; IEP expression pattern; IMP mutant phenotype; ISO sequence orthology

Genes annotated directly (38):
- Adcy3 (adenylate cyclase 3): ISO from ClinVar PMID:25741868
- Adnp (activity-dependent neuroprotector homeobox): ISO from ClinVar PMID:25741868
- Agrp (agouti related neuropeptide): IEP PMID:11179781
- Alms1 (ALMS1, centrosome and basal body associated protein): ISO from ClinVar PMID:17594715
- Asl (argininosuccinate lyase): IEP PMID:4062872
- Ass1 (argininosuccinate synthase 1): IEP PMID:4062872
- Brs3 (bombesin receptor subtype 3): ISO PMID:9367152
- Chd2 (chromodomain helicase DNA binding protein 2): ISO from ClinVar PMID:25384982
- Ehmt1 (euchromatic histone lysine methyltransferase 1): ISO from ClinVar PMID:25741868
- Gnb1 (G protein subunit beta 1): ISO from ClinVar PMID:25741868
- H3f3b (H3.3 histone B): ISO from ClinVar PMID:33268356
- Hcrt (hypocretin neuropeptide precursor): IEP PMID:12535169; ISO from CTD PMID:27071101
- Hivep2 (HIVEP zinc finger 2): ISO from ClinVar PMID:28492532
- Hnrnpk (heterogeneous nuclear ribonucleoprotein K): ISO from ClinVar PMID:25741868
- Htr2a (5-hydroxytryptamine receptor 2A): IDA PMID:12392096
- Igf1 (insulin-like growth factor 1): IDA PMID:17567960
- Igf1r (insulin-like growth factor 1 receptor): IMP PMID:17567960
- Il18 (interleukin 18): ISO PMID:16732281
- Irf2bpl (interferon regulatory factor 2 binding protein-like): ISO from ClinVar PMID:25741868
- Lep (leptin): ISO from CTD PMID:12177191
- Lepr (leptin receptor): IAGP PMID:9843879; IMP PMID:26537785; ISO from CTD PMID:15093691
- Lepr<em4Lizh>: IMP PMID:26537785
- Lepr<fa>: IAGP PMID:9843879
- Magel2 (MAGE family member L2): ISO from ClinVar PMID:25741868
- Map2k1 (mitogen activated protein kinase kinase 1): ISO from ClinVar PMID:25741868
- Mc4r (melanocortin 4 receptor): ISO from CTD PMID:23251400
- Myt1l (myelin transcription factor 1-like): ISO from ClinVar PMID:25741868
- Nalcn (sodium leak channel, non-selective): ISO from ClinVar PMID:25683120
- Ntrk2 (neurotrophic receptor tyrosine kinase 2): ISO from CTD PMID:15494731
- Oprd1 (opioid receptor, delta 1): IMP PMID:9808678
- Oprk1 (opioid receptor, kappa 1): IMP PMID:9808678
- Oprl1 (opioid related nociceptin receptor 1): IMP PMID:9669488; IMP PMID:9808678
- Oprm1 (opioid receptor, mu 1): IDA PMID:21368037; IMP PMID:9808678
- Otc (ornithine transcarbamylase): IEP PMID:4062872
- Penk (proenkephalin): IDA PMID:20603139
- Pomc (proopiomelanocortin): ISO PMID:15189116
- Ucp3 (uncoupling protein 3): ISO PMID:10935638
- Vgf (VGF nerve growth factor inducible): ISO from CTD PMID:12177191

Genes annotated directly: ISO from ClinVar (7):
- Setd2 (SET domain containing 2, histone lysine methyltransferase)
- Atp5f1b (ATP synthase F1 subunit beta)
- Trio (trio Rho guanine nucleotide exchange factor)
- Nrxn1 (neurexin 1)
- Cic (capicua transcriptional repressor)
- Sos1 (SOS Ras/Rac guanine nucleotide exchange factor 1)
- Kmt2d (lysine methyltransferase 2D)

Further genes annotated to more specific terms (4):
Cck Ghrl Nexmif Comt

Disease: Hyperphagia
Ingestion of a greater than optimal quantity of food.
Identifier: DOID:9002916
Synonyms: Overeating; Polyphagia; Polyphagias
Parent terms: is a Digestive Signs and Symptoms
Child terms with annotated genes: Bulimia (5); Obesity, Hyperphagia, and Developmental Delay (1)
